metachromatic leukodystrophy, adult form
Homo sapiens, GenCC gene-disease validity submissions

Identifier: MONDO:0017730

Genes (2):
- PSAP (prosaposin): supportive (autosomal recessive, Orphanet) PMID:24478108
- ARSA (arylsulfatase A): supportive (autosomal recessive, Orphanet) PMID:20301309
